GO term: late endosome to vacuole transport via multivesicular body sorting pathway
Species: Drosophila melanogaster
Database: Gene Ontology annotations
Description: The directed movement of substances from endosomes to vacuoles by a pathway in which molecules are sorted into multivesicular bodies, which then fuse with the vacuole.
Identifier: GO:0032511
Synonyms: endosome to vacuole transport via MVB sorting pathway
Parent terms: is a endosome transport via multivesicular body sorting pathway; is a late endosome to vacuole transport
Child terms with annotated genes: protein transport to vacuole involved in ubiquitin-dependent protein catabolic process via the multivesicular body sorting pathway (21)
Aspect: biological process
Evidence codes: IBA biological aspect of ancestor; IEA electronic annotation; NAS non-traceable author statement

Genes annotated directly (4):
- Bulli (bulli): involved in, NAS PMID:32499409
- Ccz1 (Caffeine, calcium, zinc sensitivity 1): involved in, NAS PMID:32499409
- Mon1 (Monensin sensitivity 1): involved in, NAS PMID:32499409
- Vta1 (Vesicle trafficking 1): involved in, IEA; IBA

Genes annotated directly: involved in, IBA (4):
- CG2224 (uncharacterized protein)
- shrb (shrub)
- Vps20 (Vacuolar protein sorting 20)
- Vps60 (Vacuolar protein sorting 60)

Complexes and other annotated entities (1):
- MON1-CCZ1 guanyl-nucleotide exchange factor complex: involved in, NAS PMID:32499409

Further genes annotated to more specific terms (17):
Chmp1 Vps28 Vsp37A Vps2 Vps24 Hrs Vps25 Vps36 Stam Vps4 Vps37B CHMP2B Mvb12 lsn CG5498 mop TSG101
